Organism: Homo sapiens
Source: miEAA, miRBase Cluster precursor

microRNAs (3):
hsa-mir-330, hsa-mir-642a, hsa-mir-642b

microRNA set: chr19 45638994 45675008
